Hist4h4
Mus musculus, miEAA, miRTarBase mature

microRNAs (4):
- mmu-miR-466f-3p
- mmu-miR-466m-3p
- mmu-miR-466q
- mmu-miR-466o-3p
